Organism: Homo sapiens
Source: Harmonizome dataset MotifMap Predicted Transcription Factor Targets
Set type: transcription factor
Association: target gene-transcription factor associations predicted using known transcription factor binding site motifs
Measurement: association by computational motif search

Genes (46):
- DYRK1B (dual specificity tyrosine phosphorylation regulated kinase 1B)
- SNORA51 (small nucleolar RNA, H/ACA box 51)
- GLMP (glycosylated lysosomal membrane protein)
- FGF17 (fibroblast growth factor 17)
- SLC12A5 (solute carrier family 12 member 5)
- NEU1 (neuraminidase 1)
- COG4 (component of oligomeric golgi complex 4)
- MIR9-2HG (MIR9-2 host gene)
- TET3 (tet methylcytosine dioxygenase 3)
- AGAP3 (ArfGAP with GTPase domain, ankyrin repeat and PH domain 3)
- SVIL (supervillin)
- FNDC7 (fibronectin type III domain containing 7)
- TDRD1 (tudor domain containing 1)
- QTMAN (queuosine-tRNA mannosyltransferase)
- HOXC10 (homeobox C10)
- RNF167 (ring finger protein 167)
- CNTLN (centlein)
- NRDC (nardilysin convertase)
- GRIA3 (glutamate ionotropic receptor AMPA type subunit 3)
- PCNX3 (pecanex 3)
- ADGRL2 (adhesion G protein-coupled receptor L2)
- MAPT (microtubule associated protein tau)
- EIF3E (eukaryotic translation initiation factor 3 subunit E)
- DYNC2I2 (dynein 2 intermediate chain 2)
- MED15 (mediator complex subunit 15)
- ERN2 (endoplasmic reticulum to nucleus signaling 2)
- DNMT3A (DNA methyltransferase 3 alpha)
- SRGAP2 (SLIT-ROBO Rho GTPase activating protein 2)
- HOXA11-AS (HOXA11 antisense RNA)
- MIR4451 (microRNA 4451)
- LYRM1 (LYR motif containing 1)
- CPEB4 (cytoplasmic polyadenylation element binding protein 4)
- AKAP8L (A-kinase anchoring protein 8 like)
- FAM168A (family with sequence similarity 168 member A)
- SERINC4 (serine incorporator 4)
- IL2RG (interleukin 2 receptor subunit gamma)
- FANCD2OS (FANCD2 opposite strand)
- EFR3A (EFR3 homolog A)
- MIR124-1HG (MIR124-1 host gene)
- KTN1-AS1 (KTN1 antisense RNA 1)
- DTD1 (D-aminoacyl-tRNA deacylase 1)
- PBX2 (PBX homeobox 2)
- FAM162A (family with sequence similarity 162 member A)
- MIR4467 (microRNA 4467)
- EGFR-AS1 (EGFR antisense RNA 1)
- TTC9C (tetratricopeptide repeat domain 9C)

Gene set: Pax-6
